# HIST1H3I

Organism: Homo sapiens
Source: miEAA, NPInter mature

microRNAs (11):
hsa-miR-146a-3p, hsa-miR-423-3p, hsa-miR-193b-3p, hsa-miR-1276, hsa-miR-635, hsa-miR-3184-5p, hsa-miR-563, hsa-miR-762, hsa-miR-3170, hsa-miR-4283, hsa-miR-760
